Organism: Schizosaccharomyces pombe
Source: PomBase single-locus phenotype annotations

Genes whose perturbation gives this phenotype (1):
- dlc1 (dynein light chain Dlc1): dlc1delta (deletion, microscopy) PMID:11907273

Phenotype: abolished protein localization to horsetail-astral microtubule array
A cell phenotype in which the localization of a protein to the horsetail-astral microtubule array is abolished.
Identifier: FYPO:0004092
Synonyms: abolished protein localisation to horsetail-astral microtubule array; protein localization to horsetail-astral microtubule array abolished
Parent terms: is a abolished protein localization to microtubule during meiosis
